Phenotype: chondrocranium
Species: Danio rerio
Database: ZFIN single-gene phenotypes, by affected structure or process
Description: Anatomical cluster that is part of the cranium and composed of cartilage and cartilage replacement bones.
Identifier: ZFA:0001424
Synonyms: chondocranium
Parent terms: is a anatomical cluster; part of cranium
Child terms with annotated genes: orbitosphenoid (2); pterosphenoid (2); basioccipital (2); pterotic (1); exoccipital (2); kinethmoid bone (4); chondrocranium cartilage (171)
Aspect: zebrafish anatomy

Genes whose perturbation gives this phenotype (18):
- alx1 (ALX homeobox 1): (morphology) alx1<uw2016/+> ZDB-PUB-220211-5; (morphology) alx1<uw2016/uw2016> ZDB-PUB-220211-5
- disp1 (dispatched RND transporter family member 1): (morphology) disp1<tu214/tu214> ZDB-PUB-970210-30; (morphology) disp1<tm15a/tm15a> ZDB-PUB-970210-30; (morphology) disp1<tf18b/tf18b> ZDB-PUB-970210-30; 2 more
- dzip1 (DAZ interacting zinc finger protein 1): (morphology) dzip1<tm79a/tm79a> ZDB-PUB-970210-30; (morphology) dzip1<ts294e/ts294e> ZDB-PUB-970210-30
- fam20b (FAM20B glycosaminoglycan xylosylkinase): (structure) fam20b<b1127/b1127> (TU) ZDB-PUB-070625-12
- fgf8a (fibroblast growth factor 8a): (bilateral symmetry) fgf8a<ti282a/+> ZDB-PUB-070504-11
- foxh1 (forkhead box H1): (morphology) foxh1<ty68b/ty68b> ZDB-PUB-970210-30
- gad1b (glutamate decarboxylase 1b): (decreased size) WIK + MO1-gad1b ZDB-PUB-180913-8
- gli1 (GLI family zinc finger 1): (morphology) gli1<te370a/te370a> ZDB-PUB-970210-30; (morphology) gli1<ts269/ts269> ZDB-PUB-970210-30; (morphology) gli1<tm276b/tm276b> ZDB-PUB-970210-30
- gli2a (GLI family zinc finger 2a): (morphology) gli2a<ty119/ty119> ZDB-PUB-970210-30; (morphology) gli2a<ty17a/ty17a> ZDB-PUB-970210-30
- ift80 (intraflagellar transport 80 homolog (Chlamydomonas)): (morphology) WT + MO1-ift80 ZDB-PUB-070504-26
- mecom (MDS1 and EVI1 complex locus): (chondrocyte disorganized) mecom<co1005/co1005> ZDB-PUB-220225-2; (mediolateral intercalation decreased process quality) mecom<co1005/co1005> ZDB-PUB-220225-2
- mmp14a (matrix metallopeptidase 14a (membrane-inserted)): (morphology) WT + MO4-mmp14a ZDB-PUB-080422-11
- nog3 (noggin 3): (shape) WT + MO1-nog3 ZDB-PUB-140424-4; (decreased size) WT + MO1-nog3 ZDB-PUB-140424-4
- prdm16 (PR domain containing 16): (mediolateral intercalation decreased process quality) prdm16<co1006/co1006> ZDB-PUB-220225-2; (chondrocyte disorganized) prdm16<co1006/co1006> ZDB-PUB-220225-2
- unm_b1166: (cleft) unm_b1166<b1166/b1166> (AB) ZDB-PUB-070625-12
- unm_b1182: (decreased size) unm_b1182<b1182/b1182> (TU) ZDB-PUB-070625-12
- wnt11f2 (wnt 11, family member 2): (morphology) wnt11f2<tz216/tz216> ZDB-PUB-970210-30; (morphology) wnt11f2<tx226/tx226> ZDB-PUB-970210-30
- xylt1 (xylosyltransferase I): (structure) xylt1<b1128/b1128> (TU) ZDB-PUB-070625-12

Further genes annotated to more specific terms (166):
adamts2a, adarb1a, ahr2, alx3, arl6ip1, atg7, bap1, bil, bka, boc, capzb, ccn2a, chn, chsy1, cnbpa, col11a2, colec11, cops6, cpsf4, crispld2, crocc2, cygb1, cyld, cyld2, cyp26b1,
ddrgk1, disc1, dlx1a, dlx2a, dmrt2b, dul, dvl2, edaradd, eftud2, eif3f, elf3, enpp1, esf1, esr1, esrra, faf1, fgf10a, fgf20b, fgfr2, fgfrl1a, fgfrl1b, fosab, foxd3, foxe1, foxi1,
frzb, fzd6, fzd7a, gata3, gdf11, gnptab, gpatch3, gpc4, gria2a, ham, hdac4, hmgcrb, ids, ipo8, itpr1b, josd1, kat2a, kat2b, kdm6a, kmt2d, leo1, lit, loxl3b, lrp13b, lyo,
macc1, matn1, med14, meox1, mir140, mir27a, mmp14b, msmo1, msx1a, mynn, nansa, ndnf, nkx3-2, noc, nolc1, nomo, nr3c1, nsd2, nucleolin, ocrl, ostn, pappa2, pax9, pcdh19, pdgfaa,
pdgfra, phf8, pitx2, pkdccb, pknox1.1, pold1, polr1a, polr1c, polr1d, prdm1a, prdm5, rax, rbm24a, rbm24b, rbms3, rerea, rnf2, rptor, s1pr2, sema3e, ser, skib, smad5, smchd1, sox9a,
sox9b, sp7, sparc, specc1lb, spns2, taf1, taf5, tasp1, tbx1, tcf7l1a, tfap2a, tgfb2, thi, tinagl1, tnfaip3, tshba, tshz2, ttc8, uchl3, unm_tft72, unm_tq235b, unm_tx224, usp15, usp18, usp20,
usp24, usp25, usp39, usp44, usp48, usp5, uxs1, vcpip1, vgll2a, vgll4l, wnt3a, wnt5b, wnt9a, wnt9b, zfhx4, zic2a
